# TG(24:1(15Z)/22:6(4Z,7Z,10Z,13Z,16Z,19Z)/24:1(15Z))

Organism: Homo sapiens
Source: Harmonizome dataset HMDB Metabolites of Enzymes
Set type: metabolite
Association: protein-metabolite associations by manual literature curation
Measurement: association by literature curation

Genes (34):
- APOA1 (apolipoprotein A1)
- APOA4 (apolipoprotein A4)
- APOA5 (apolipoprotein A5)
- APOB (apolipoprotein B)
- APOC3 (apolipoprotein C3)
- APOE (apolipoprotein E)
- CD36 (CD36 molecule (CD36 blood group))
- CEL (carboxyl ester lipase)
- CES1 (carboxylesterase 1)
- CETP (cholesteryl ester transfer protein)
- CPT1A (carnitine palmitoyltransferase 1A)
- CPT1B (carnitine palmitoyltransferase 1B)
- CPT2 (carnitine palmitoyltransferase 2)
- DGAT1 (diacylglycerol O-acyltransferase 1)
- DGAT2 (diacylglycerol O-acyltransferase 2)
- LIPA (lipase A, lysosomal acid type)
- LIPC (lipase C, hepatic type)
- LIPE (lipase E, hormone sensitive type)
- LIPF (lipase F, gastric type)
- LIPG (lipase G, endothelial type)
- LPL (lipoprotein lipase)
- MGLL (monoglyceride lipase)
- MOGAT1 (monoacylglycerol O-acyltransferase 1)
- MOGAT2 (monoacylglycerol O-acyltransferase 2)
- MOGAT3 (monoacylglycerol O-acyltransferase 3)
- MTTP (microsomal triglyceride transfer protein)
- P4HB (prolyl 4-hydroxylase subunit beta)
- PLB1 (phospholipase B1)
- PNLIP (pancreatic lipase)
- PNLIPRP1 (pancreatic lipase related protein 1)
- PNLIPRP2 (pancreatic lipase related protein 2 (gene/pseudogene))
- PNPLA3 (patatin like domain 3, 1-acylglycerol-3-phosphate O-acyltransferase)
- PNPLA4 (patatin like domain 4, phospholipase and triacylglycerol lipase)
- SLC27A1 (solute carrier family 27 member 1)

Link: http://www.hmdb.ca/metabolites/HMDB52365
